Organism: Homo sapiens
Source: ChEA3 tissue library, adipose
Content: genes co-expressed with the factor in samples of this tissue

Co-expressed genes (300):
NFIC, ZBTB7A, PRR12, BCL9L, SKI, CDC42BPB, ANKRD11, MAP4, BRD4, ZMIZ1, EHD2, HSPG2, ATN1, BICRA, CREBBP, HNRNPUL1, CRTC1, TNRC18, SETD1A, POM121, SETD1B, NCOR2, MEF2D, MTCL2, ADGRA2,
POM121C, HCFC1, RAI1, PACS1, BAHCC1, LARP1, SRCAP, WASF2, PKD1, PCDHGB7, KANK2, PRRC2B, HIC1, ZNF703, FAM193A, SRRM2, ZC3H18, ADGRL1, PKD1P6, SAMD4B, AUTS2, ZNF142, SEC16A, FOXP4, ATXN2,
POLR2A, KMT2D, PML, PLXND1, CAMTA2, WIPF2, NOTCH3, TAF3, ZNF865, MAP2K7, CTIF, ARHGEF10, ATXN2L, CHERP, PRRC2A, MLXIP, NPRL3, RERE, EHMT1, LTBP3, PLEKHM1, PROSER3, MED15, TLE3, DLGAP4,
SP2, TCF7L1, DMWD, EP300, HIPK2, TTC28, INF2, SYVN1, EPS15L1, NACC2, DVL3, MICAL3, FBRSL1, ARHGAP35, FBRS, ZMIZ2, PCNT, GATAD2B, NCOA6, TAF4, KANSL1, PHF2, ZNF213, MRTFA, NOTCH1,
CMIP, NCKAP5L, SCAF4, ZFHX4, PTPN23, MGRN1, SMARCC2, DTX2, ZNF618, FBXL7, PITPNM2, CCDC97, MTA1, MAML1, SNX33, ZNF362, ZCCHC24, SLIT3, LRP5, ARHGEF17, TRIM8, MLLT1, RUNX1T1, BOC, ZNF503,
SPEN, ZFP36L1, ABCA2, REXO1, ZDHHC8, ZNF609, WIZ, PIP5K1C, BRD1, MNT, ZNF592, ULK1, ARHGEF11, NPIPA1, PKD1P1, MYH14, TSC2, CNOT12, KHSRP, PACS2, TNS2, DNM1, KMT2B, BCORL1, ARHGAP17,
YLPM1, MED25, TAPBP, RAPGEF1, MAP2K5, DAB2IP, DTX2P1, LENG8, KMT2E, STXBP1, MAML3, SCAMP4, SPRED2, ERC1, PEAK1, SYNGAP1, PDE4A, HECTD4, PCDH1, PTPRF, EP400, POLR2J3, CNOT3, LAMB2, ARHGAP1,
TNXB, SSC5D, ACTN4, ARID1A, KAT6B, TCF7L2, WDR90, GPATCH8, SHANK3, SZT2, LTBP4, GAK, MAPK8IP3, FAM222B, ERF, FOXK1, RILPL1, RP11-958N24.1, PPP1R13B, PHLDB1, MBD6, PRRC2C, PHF12, ADD1, MYO1C,
HDAC7, SCAF1, ZBTB4, DUSP8P5, CIC, ITGB4, NDST1, TLN1, KDM4B, PLIN4, TMEM184B, LRCH4, TICAM1, DENND1A, CYTH3, NUMBL, FLYWCH1, TMEM131, PRDM2, UBAP2L, TRAPPC9, KLF2, RREB1, GSE1, RP11-1212A22.1,
LIPE, ACTMAP, AC141586.5, TNK2, RFX1, GATAD2A, CROCC, SPDYE16, SLC9A1, BRPF3, DNM2, SLC12A9, MED22, CD248, PHF21A, WNK1, RGMA, PLEKHG5, INTS1, MZF1, TAOK2, WTIP, TIMP2, AEBP1, ST3GAL2,
MEGF8, UNKL, BPTF, PLEKHM1P1, OSBPL5, CDC42BPA, UNK, RAB11B, UPF1, CBFA2T3, PLXNA3, PHRF1, CDC42EP1, SETD5, NFIA, PTPN14, AKT2, RBPMS2, AC138969.4, TMPRSS9, PIEZO1, MAVS, SFSWAP, GLI3, ZC3H3,
ABR, TNS1, LAMA5, ENG, MAP1S, PLBD2, LRP1, UBN1, RXRA, PPDPF, RIPOR1, STAG3L3, PIK3C2B, CABIN1, KLC1, USP42, SMG6, RP11-206L10.2, CITED2, KLHL29, NR1D1, BRD10, PTPRS, SPDYE3, KREMEN1

Transcription factor: NFIX (nuclear factor I X)
